Organism: Homo sapiens
Source: miEAA, miRWalk GO mature

microRNAs (95):
hsa-let-7b-5p, hsa-let-7g-5p, hsa-miR-1-3p, hsa-miR-101-3p, hsa-miR-106b-5p, hsa-miR-10a-5p, hsa-miR-10b-5p, hsa-miR-122-5p, hsa-miR-124-3p, hsa-miR-125b-5p, hsa-miR-126-3p, hsa-miR-128-3p, hsa-miR-129-2-3p, hsa-miR-129-5p, hsa-miR-132-3p, hsa-miR-133a-3p, hsa-miR-133b, hsa-miR-135a-5p, hsa-miR-135b-5p, hsa-miR-138-5p, hsa-miR-140-5p, hsa-miR-141-3p, hsa-miR-145-5p, hsa-miR-148a-3p, hsa-miR-148b-3p,
hsa-miR-149-5p, hsa-miR-151a-5p, hsa-miR-155-5p, hsa-miR-16-5p, hsa-miR-17-5p, hsa-miR-181a-3p, hsa-miR-181a-5p, hsa-miR-181b-5p, hsa-miR-181c-5p, hsa-miR-181d-5p, hsa-miR-186-5p, hsa-miR-191-5p, hsa-miR-192-5p, hsa-miR-193b-3p, hsa-miR-195-5p, hsa-miR-196a-5p, hsa-miR-197-3p, hsa-miR-199a-5p, hsa-miR-199b-5p, hsa-miR-19b-3p, hsa-miR-200a-3p, hsa-miR-200b-3p, hsa-miR-200c-3p, hsa-miR-204-5p, hsa-miR-21-5p,
hsa-miR-210-3p, hsa-miR-215-5p, hsa-miR-221-3p, hsa-miR-222-3p, hsa-miR-23a-3p, hsa-miR-24-3p, hsa-miR-26b-5p, hsa-miR-27a-3p, hsa-miR-296-3p, hsa-miR-29c-3p, hsa-miR-30b-5p, hsa-miR-30c-5p, hsa-miR-320a-3p, hsa-miR-320b, hsa-miR-331-3p, hsa-miR-335-5p, hsa-miR-340-5p, hsa-miR-346, hsa-miR-34a-5p, hsa-miR-34b-3p, hsa-miR-34c-5p, hsa-miR-375-3p, hsa-miR-378a-3p, hsa-miR-423-5p, hsa-miR-424-5p,
hsa-miR-425-5p, hsa-miR-429, hsa-miR-455-3p, hsa-miR-484, hsa-miR-522-3p, hsa-miR-524-5p, hsa-miR-569, hsa-miR-590-3p, hsa-miR-605-5p, hsa-miR-615-3p, hsa-miR-630, hsa-miR-7-5p, hsa-miR-744-5p, hsa-miR-877-3p, hsa-miR-9-5p, hsa-miR-92a-3p, hsa-miR-92b-3p, hsa-miR-96-5p, hsa-miR-98-5p, hsa-miR-99a-5p

microRNA set: GO0035019 somatic stem cell maintenance
